# mitotic DNA replication checkpoint signaling

Organism: Candida dubliniensis CD36
Source: Gene Ontology annotations
Aspect: biological process
Evidence codes: IEA electronic annotation

A signal transduction process that contributes to a mitotic DNA replication checkpoint.

Genes annotated directly: acts upstream of or within, IEA (11):
RFC2, MEC1, ORC1, RAD53, DDC1, CD36_22530, MEC3, CD36_60470, CDC6, BMH1, CD36_65610

Identifier: GO:0033314
Synonyms: mitotic cell cycle DNA replication checkpoint; mitotic DNA replication checkpoint; S-M checkpoint; S-M DNA replication checkpoint; signal transduction involved in S-M checkpoint
Parent terms: is a DNA replication checkpoint signaling; is a mitotic DNA integrity checkpoint signaling; is a mitotic G2/M transition checkpoint
